Disease: Bladder Neoplasm
Species: Homo sapiens
Database: DisGeNET, all sources
UMLS: C0005695
Class: Neoplastic Process

Score 0.3 or more (143):
CDH1 CDKN2A NQO1 ERCC2 FGFR3 GSTP1 HRAS TP53 TSC1 ATM STAG2 KDM6A RB1 NAT1 NAT2 CDKN1A EGFR MTOR GPX1 GSTM1 IGF1 CXCL8 KRAS MMP2 MMP9
MTHFR MYC PTGS2 TERT TNF PSCA RASSF1 MIR145 ESR1 IL2 SOD2 ESR2 MIR100 FAS KLF5 CCNE1 GLI1 NOTCH1 SOX2 MIR29C MIR99A ERBB3 TIMP2 TACC3 TYMP
ERCC4 KMT2D HMGN5 CSF3 GSTZ1 IFNA2 IGFBP3 NOTCH2 POLB UGT2B7 ARID1A AS3MT LOXL4 CREBBP CYP4B1 HMGB3 IGFBP5 MDM4 MPO MT3 PRSS3 SLC19A1 HDAC4 FERMT2 MIR532
ACHE BIRC3 EP300 FANCA BPTF HOXA9 IFNB1 LIG1 LOXL1 KMT2A MT2A PPP3CC TFRC TRPV1 USP7 BAP1 EOMES INPP4B APOBEC3B GSTO2 MIR34B MIR4324 AMFR ANPEP AQP3
RHOA ATP5F1D NCAN CTNNB1 ENO2 FANCC ISL1 KRT16 LAMA2 MAGEA9 MT1A POR PPARG PSMB2 PTEN NECTIN2 SRC PRDM2 SMC1A GGH NCOR1 RALGPS1 ESPL1 SLC12A7 FBXW8
PABPC1 SMC1B ASAP1 ANKFY1 ASXL2 KMT2C TBL1XR1 CLPTM1L CHD6 IGSF21 NRSN1 VWA3A MAPK15 CALHM1 OR8S1 YJEFN3 ANXA2R MIR33B

Score 0.1 to 0.3 (83):
- CDK4 (cyclin dependent kinase 4)
- PLAU (plasminogen activator, urokinase)
- TYMS (thymidylate synthetase)
- KRT5 (keratin 5)
- S100A8 (S100 calcium binding protein A8)
- S100A9 (S100 calcium binding protein A9)
- RRM2 (ribonucleotide reductase regulatory subunit M2)
- S100B (S100 calcium binding protein B)
- MKI67 (marker of proliferation Ki-67)
- VHL (von Hippel-Lindau tumor suppressor)
- CHEK2 (checkpoint kinase 2)
- HK1 (hexokinase 1)
- PHB1 (prohibitin 1)
- NCSTN (nicastrin)
- ACTB (actin beta)
- AKT1 (AKT serine/threonine kinase 1)
- APEX1 (apurinic/apyrimidinic endodeoxyribonuclease 1)
- XIAP (X-linked inhibitor of apoptosis)
- AR (androgen receptor)
- ARHGDIB (Rho GDP dissociation inhibitor beta)
- CCND1 (cyclin D1)
- BCL2 (BCL2 apoptosis regulator)
- CASP3 (caspase 3)
- CD44 (CD44 molecule (IN blood group))
- CDKN2B (cyclin dependent kinase inhibitor 2B)
- CYP1A1 (cytochrome P450 family 1 subfamily A member 1)
- CYP1A2 (cytochrome P450 family 1 subfamily A member 2)
- E2F1 (E2F transcription factor 1)
- E2F3 (E2F transcription factor 3)
- EGF (epidermal growth factor)
- ELAVL3 (ELAV like RNA binding protein 3)
- ERBB2 (erb-b2 receptor tyrosine kinase 2)
- EZH2 (enhancer of zeste 2 polycomb repressive complex 2 subunit)
- GSTM2 (glutathione S-transferase mu 2)
- GSTT1 (glutathione S-transferase theta 1)
- HIF1A (hypoxia inducible factor 1 subunit alpha)
- HMGB1 (high mobility group box 1)
- IFNG (interferon gamma)
- IL6 (interleukin 6)
- MDM2 (MDM2 proto-oncogene)
- MET (MET proto-oncogene, receptor tyrosine kinase)
- MMP1 (matrix metallopeptidase 1)
- MT-CO2 (mitochondrially encoded cytochrome c oxidase II)
- NTHL1 (nth like DNA glycosylase 1)
- NUMA1 (nuclear mitotic apparatus protein 1)
- OGG1 (8-oxoguanine DNA glycosylase)
- ABCB1 (ATP binding cassette subfamily B member 1)
- PIK3CA (phosphatidylinositol-4,5-bisphosphate 3-kinase catalytic subunit alpha)
- PIK3CB (phosphatidylinositol-4,5-bisphosphate 3-kinase catalytic subunit beta)
- PIK3CD (phosphatidylinositol-4,5-bisphosphate 3-kinase catalytic subunit delta)
- PIK3CG (phosphatidylinositol-4,5-bisphosphate 3-kinase catalytic subunit gamma)
- MAPK1 (mitogen-activated protein kinase 1)
- MAPK3 (mitogen-activated protein kinase 3)
- PRTN3 (proteinase 3)
- STAT3 (signal transducer and activator of transcription 3)
- TGFB1 (transforming growth factor beta 1)
- TLR4 (toll like receptor 4)
- TWIST1 (twist family bHLH transcription factor 1)
- UPK2 (uroplakin 2)
- VEGFA (vascular endothelial growth factor A)
- VEGFC (vascular endothelial growth factor C)
- VIM (vimentin)
- XPC (XPC complex subunit, DNA damage recognition and repair factor)
- XRCC1 (X-ray repair cross complementing 1)
- XRCC3 (X-ray repair cross complementing 3)
- TP63 (tumor protein p63)
- YAP1 (Yes1 associated transcriptional regulator)
- HPGDS (hematopoietic prostaglandin D synthase)
- CD274 (CD274 molecule)
- KRT20 (keratin 20)
- FSD1 (fibronectin type III and SPRY domain containing 1)
- FSD1L (fibronectin type III and SPRY domain containing 1 like)
- SLCO6A1 (solute carrier organic anion transporter family member 6A1)
- GSTK1 (glutathione S-transferase kappa 1)
- MALAT1 (metastasis associated lung adenocarcinoma transcript 1)
- LIAT1 (ligand of ATE1)
- MIR143 (microRNA 143)
- MIR205 (microRNA 205)
- MIR21 (microRNA 21)
- UCA1 (urothelial cancer associated 1)
- MTCO2P12 (MT-CO2 pseudogene 12)
- LOC110806263
- H3P10 (H3 histone pseudogene 10)

Score below 0.1, mostly text-mined (1904):
CDK2, ERCC1, FN1, CCL2, UVRAG, ZEB2, MIR200C, APC, CD47, CDK6, CYP1B1, CYP2E1, DNMT1, ELAVL2, FGF2, FOXM1, GSN, HYAL1, MLH1, MSH2, PKM, POU5F1, RPE65, CXCL12, AURKA,
ZEB1, CXCR4, SUB1, CKAP4, CERS2, TUG1, MIR146A, MIR214, MIR34A, POU5F1P3, POU5F1P4, KLK3, BMI1, CAV1, RUNX3, MAPK14, CTLA4, BRINP1, EPHB2, FGFR2, IL1B, ITGB1, CD82, NFKB1, PDCD1,
PLK1, MAP2K7, SFRP1, SULT1A1, MRPL28, NXT1, GAS5, DAB2IP, HEPACAM, MIR203A, H3P9, AOC1, BIRC5, BRCA1, CLU, CSF2, CYP2D6, EDN1, FOXO1, GATA3, GJB2, FOXA1, HSP90AA1, ICAM1, IGF2,
MTR, RARB, S100A4, SHBG, TP73, UGT1A, TNFRSF10A, ATG7, BLCAP, TBC1D9, DEPDC1, MIR10B, MIR130B, MIR141, MIR183, MIR193A, HOTAIR, SNHG16, ABO, FASLG, ARR3, BSG, CA9, CASR, CCND3,
CDKN1B, COMT, CRK, CRYZ, CXADR, ERCC5, ERCC6, FGFR1, FOXO3, GABPA, NR3C1, GSTA1, IFNA1, IFNA13, IL1A, IL4, ILK, IDO1, ITGA3, KDR, KRT14, LASP1, MRE11, MUC1, NFE2L2,
PCNA, PRKAA2, PRKAR1A, PTBP1, BRD2, SLC14A1, SNAI1, FSCN1, SPG7, NR1H2, VDR, XIST, ABCC3, KLF4, NR1I3, TRIM13, WIF1, NID2, SMUG1, PCDH17, UHRF1, GDE1, MEG3, METTL3, SLC12A9,
ACKR3, H19, MIR139, MIR155, MIR182, MIR195, MIR210, MIR221, CXADRP1, PARP1, ALB, APAF1, ASS1, CASP8, CYP2B6, DAPK1, DCN, GADD45A, DNMT3B, FASN, FGF3, FHIT, XRCC6, GJA1, GLS,
CXCL1, GSK3B, HAS1, HSPA4, IFI27, IGF1R, KISS1, KRT7, MAD2L1, MMP7, MMP13, MRC1, ABCC1, MUC7, MXI1, NME1, NNMT, NOS2, NOS3, PRKAA1, PRKAB1, MAPK8, PSMD9, PVT1, RNH1,
RPS6KB1, SLC2A1, SLC5A2, SOX4, SPARC, THBS1, UBC, UPK3A, DEK, AIMP2, TFPI2, HMGA2, TNFSF10, TRIP13, GRAP2, KIF20B, ZNRD2, ARL6IP5, AHSA1, POSTN, DCTN6, PHLPP2, TRIM29, RNF19A, LRIG1,
POLDIP2, TMED7, WWOX, XAF1, TP53INP2, GOLPH3, COL18A1, ARHGAP24, MTDH, TICAM2, MIR106B, MIR19A, MIR200A, MIR222, MIR223, MIR133B, MIR335, MIR4435-2HG, MIR429, MIR146B, MIR497, TMED7-TICAM2, PCAT1, BLACAT1, H3P23,
ADM, AGL, AGT, ALCAM, ANXA1, STS, AVP, BDNF, BMP4, BRAF, CALR, CASP9, CCNB1, CDH2, CFL1, CHEK1, CKS2, CMA1, CREB1, CYP2A6, CYP2A13, DAB2, TIMM8A, EDNRB, EIF4EBP1,
ELK1, ERBB4, FUT4, GLI2, HGF, HSPB1, HSPB2, HTC2, IL1RN, CXCR2, IL15, LGALS3, LUM, EPCAM, CD46, MDK, MGMT, MIF, MMP12, MYCL, NBN, PNP, NPM1, NRAS, NT5E,
SERPINE1, PAX6, PDGFRB, PIK3R1, PLAUR, PPARA, PRKDC, MAPK7, PTK2, RELA, ROCK1, SATB1, SCD, CXCL5, SLC11A1, SLC16A1, SLC22A3, SPINK1, SPP1, STAT1, STK11, SYT1, TIMP1, TIMP3, TOP2A,
UBE2N, XRCC4, XRCC5, YWHAZ, BTG2, NCOA3, TAGLN2, AKR1C3, MBD2, HSPB3, SOCS3, CD163, ROCK2, MTSS1, SCO2, LRPPRC, TUBB3, HPSE, OIP5, MMRN1, SIRT1, MCAT, MCTS1, CARD10, IL22,
MIB1, USP28, CIP2A, SENP2, GORASP1, WNK1, BIRC7, SNHG7, MSI2, IQGAP3, PIGU, FSIP1, MED19, ZEB1-AS1, MIR126, MIR144, MIR148A, MIR17, MIR186, MIR192, MIR200B, MIR204, MIR224, MIR23B, MIR29B1,
MIR31, MIR96, MIR370, MIR451A, MIR494, MIR301B, CD24, LINC00958, COMMD3-BMI1, SPRY4-IT1, ACTN4, PLIN2, JAG1, AGTR1, AKT2, ALDH2, ALOX5, ALPI, ALPP, ANG, ANGPT2, ANXA2, APRT, ATF3, AXL,
BAX, BCL2L1, BGN, CEACAM1, BLM, VPS51, CACNA1A, DDR1, CCK, CCNA2, CCND2, CD14, CD40LG, CD68, CDC20, CDKN1C, CCR4, CCR5, COL4A1, COL5A2, COL13A1, CLDN4, CSF3R, CTSD, CYP2C19,
CYP19A1, DAP, DBN1, DEFB4A, DMBT1, DPP4, EFNA1, EGR1, EPHA2, EIF4E, EPHB4, EPHX1, ESRRA, ETS1, ETS2, FABP4, FGF4, FOS, FOSB, GAPDH, GLB1, GNAS, GPT, GRN, MSH6,
GUSB, HAS2, HDAC2, HLA-DOA, HNF4G, HNRNPD, HNRNPF, HNRNPK, HOXB5, HPR, IAPP, IGF2R, IGFBP2, IL5RA, IL6ST, IL10, IL17A, CXCL10, ITGA5, ITGAM, JAK2, JARID2, JUN, KCNJ11, KPNA2,
KRT19, LDHA, LGALS1, LIMK2, LRP6, LTA, TACSTD2, SMAD2, SMAD4, MCL1, MCM5, MCM7, MFAP1, MMP3, MMP11, MMP14, MSH3, MST1R, MT1E, MTRR, MYCN, NAIP, NGFR, GNE, YBX1,
NTRK1, OXA1L, PAK1, PRKN, PAX5, PCDH8, PFKFB4, SERPINA1, SERPINB5, PLCL1, PLG, PML, PRKCA, MAP2K1, PTGS1, RAB27A, RAD23B, RAD51, OPN1LW, REN, RGS2, ROS1, RXRA, S100A1, SAI1,
SDC1, ST3GAL1, SKP2, SLC2A3, SNAP25, SOD1, SOX9, SOX11, SPAM1, SSRP1, TAGLN, MAP3K7, CNTN2, TBP, TBX2, TEAD1, TGFA, TGFB2, TGFBR1, TLR2, CRISP2, WNT5A, XPA, ZNF35, ZNF224,
PAX8, FOSL1, CDR3, MLRL, FZD4, RECK, DOC2A, PPM1D, BECN1, IL18R1, GPRC5A, CCNE2, DCLK1, AURKB, ABCG2, GSTO1, RASAL2, GDF15, HERPUD1, HDAC9, DLGAP5, RBX1, SRA1, HDAC6, KIF20A,
NAMPT, EBI3, NDRG1, PRMT5, CIB1, UBD, KHDRBS1, CTCF, RALBP1, GLIPR1, FAM107A, LZTS1, PMF1, KLF8, CLCA4, MLXIP, RHOBTB2, DICER1, SUZ12, TMEFF2, CADM1, BBC3, DKK3, HIPK2, PYCARD,
MYLIP, UBIAD1, FOXP3, ZMYND10, MED15, IL17D, FGFRL1, GPR87, TLR9, ROBO4, TRPM7, PIWIL2, CEP55, NLRP2, URGCP, ST6GALNAC1, PAG1, PBK, ACSS2, MYDGF, LTB4R2, EIF5A2, PCBP4, GFOD3P, NDRG2,
KIDINS220, SEMA6A, IL21, GNB4, PBOV1, MARCKSL1, DERL1, MUL1, WLS, CD276, TSGA10, VANGL1, MAGT1, SPZ1, FOXD2-AS1, ATAD1, CREB3L1, ALKBH8, DNER, SFXN1, AZIN2, S100A16, CEP128, CMTM8, CBLL2,
PRSS55, UNC5B, SKA1, MARCHF8, IL27, ASPM, IFNL2, NEAT1, HNF1A-AS1, LINC00641, AATBC, DLX6-AS1, TRIM59, GADL1, HAGLR, MIRLET7C, MIR107, MIR132, MIR137, MIR140, MIR149, MIR150, MIR152, MIR154, MIR15B,
MIR18A, MIR191, MIR197, MIR199A1, MIR199A2, MIR26B, MIR27B, MIR29B2, MIR93, MIR98, ZFAS1, MIR323A, MIR373, DUXAP8, DUXAP9, MIR409, MIR490, MIR499A, MIR411, MIR576, MIR582, MIR590, MIR608, CARMN, POTEF,
CCR2, MIR877, MIR708, CALML3-AS1, CASC11, DEFB4B, MIR1247, MIR1236, MIR1180, MIR1178, MIR663B, MIR4295, MAGI2-AS3, HIF1A-AS2, MIR5195, LSINCT5, GHET1, CDR1-AS, AADAC, ACR, ACP3, ACTA2, ACTN1, ACVR1B, ADAM10,
ADH1B, ADH1C, ADORA2A, AGTR2, AHR, AK4, ALDH1A1, ALOX12, ALOX15, ANGPT1, ANXA3, ANXA5, AOC2, AOX1, APOA1, APOA4, APP, AQP4, ATIC, ATP7B, ATR, BCL2A1, BCL6, BRCA2, ZFP36L1,
BST2, KLF9, BUB1, BUB1B, CALCR, CALM1, CALM2, CALM3, CAMP, CAT, RUNX2, RUNX1, CBS, KRIT1, CCNH, CD9, CD27, CD80, CD86, CD34, CD40, CD74, CD81, CDC6, CDC25C,
CDC42, CDH13, CDK7, CDK9, CEACAM5, CEBPA, CEBPB, CETN3, CFL2, CTSC, CFTR, CGA, CGB3, CEACAM3, CEACAM7, AKR1C4, CHGA, CHGB, CHRM3, CIRBP, CISH, TPP1, CCR8, ABCC2, COL1A2,
COL3A1, COL6A3, COL10A1, COL11A2, SLC31A1, MAP3K8, COX8A, CPS1, CPT1B, CRAT, ATF2, CRKL, VCAN, CST3, CSTP1, CCN2, CTH, CTNNA1, CTNNA2, CTSS, CUX1, CYP3A4, CYP3A5, CYP27A1, CYP27B1,
DAPK3, DBH, DCC, DCK, DCX, AKR1C1, AKR1C2, DFFA, DHCR24, DHFR, DIO3, DLG1, SARDH, DNA2, DNM2, DNMT3A, DXO, ATN1, DSG3, DUSP1, DUSP2, E2F4, ECM1, S1PR1, S1PR3,
EDNRA, EFNB2, EIF4G2, ELF3, CTTN, EN2, ENO1, EPAS1, EYA4, ERH, ETFA, ETV4, ETV5, F3, FANCD2, PTK2B, FANCF, FBLN1, EFEMP1, FGF1, FGF9, FGF13, FGFR4, FHL1, FKBP4,
FOXG1, FOXJ1, FLII, FLNA, FLT1, FOLH1, FPR1, FRA16D, NR5A1, FYN, G6PD, GAGE1, GAGE2C, GAGE4, GAGE5, GAS1, GATA4, GCG, GDF2, GDF9, GEM, B4GALT1, CBLIF, GLI3, GLO1,
GNRH1, GNRHR, SFN, UTS2R, GPER1, GPX2, GRB2, GRM4, CXCL2, GSTM3, GTF2H1, GTF2H4, GZMA, H1-0, H2AX, HBB, HDGF, CFHR1, NRG1, HIC1, UBE2K, HLA-A, HLA-DMA, MNX1, HLA-DPB1,
HLA-DRB4, HLA-F, HLA-G, HMGA1, HMMR, HMOX1, NR4A1, FOXA2, HNMT, HNRNPA2B1, HNRNPL, HOXA1, HOXA10, HOXA13, HOXB2, HOXC9, HOXD@, HOXD10, HP, AGFG1, HRH1, HES1, HSD3B1, HSD3B2, HSPA1A,
HSPA1B, HSPA2, HSPA5, HSPD1, HSPE1, HTN3, IBSP, ID1, ID4, IFN1@, IFNAR1, IFNAR2, IFNW1, IGFBP1, IKBKB, IL4R, IL5, IL10RA, IL13, TNFRSF9, IL18, ILF3, ING1, ING2, INPP4A,
INSR, EIF3E, ITGA6, IRF1, IRS1, ITGAL, ITGAV, ITGB3, ITPR1, ITPR2, ITPR3, JAK1, JUNB, JUND, JUP, KCNH2, KCNN3, KIF5A, KIR3DL1, KLK2, KLRB1, KNG1, KIFC1, KIF22, KRT6B,
KRT9, LAG3, LAMC2, LCN1, LCN2, LCP2, LDHB, LEP, LEPR, LETM1, LGALS4, LGALS7, LIG3, LIMK1, LMX1A, LOX, LTB, LTBR, BCAM, TM4SF1, MXD1, SMAD3, MAGEA3, MAP4, MAP6,
MAS1, MAT1A, MCM2, MEIS2, MAP3K5, MFGE8, MGAT5, FOXO4, NR3C2, MMP8, MMP10, MMP16, CD200, MSR1, MT1JP, MT1X, MT-CO1, MT-CYB, NUDT1, MTNR1B, MUC4, MUTYH, MYBL2, MYD88, MYLK,
DRG1, NEDD4, NEDD8, NELL1, NF2, NFATC1, NFIX, NFKB2, NHS, NME2, NQO2, NOS1, CCN3, NUCB2, NR4A2, OPCML, OTX1, P2RY1, PA2G4, PAEP, PAX2, PCBP2, PCDH7, PCMT1, CDK16,
PCYT1A, PDC, PDE4D, PDGFRA, PDK1, PDK4, PECAM1, SERPINF1, PENK, PFKFB3, PFN1, PGAM1, PGF, PGM5, PGR, PIK3C3, PITX2, PKD2, PKP2, PLAG1, PLOD1, PLOD2, PLXNA1, PODXL, POLD1,
PON1, PON2, POU4F2, PPARD, MED1, PPM1A, PPM1B, PPP1CA, PPP2CB, PPP2R2A, PPP5C, PRF1, PRKACG, PRKD1, MAPK9, MAP2K2, PROS1, HTRA1, PSEN1, PSG2, PSMD1, PSMD12, PTCH1, PTGIS, PTK6,
PTMA, PTMAP4, PTPN12, PTX3, PVR, PXN, RAB1A, RAB27B, RAD21, RALA, RALB, RAP2B, RARA, RARRES1, RASA1, RBBP8, RBP1, RELB, RENBP, RFC1, RGS4, RHEB, RING1, RIT1, RMRP,
SNORD15A, ROBO1, RPL10, RREB1, RRM1, S100A6, S100A7, S100A11, CCL1, CCL17, CCL18, CCL21, CCL22, SDHB, SEA, SELL, SEMG1, SFRP2, SFRP4, SFRP5, SH3BP2, FBXW4, SHH, SHMT1, ST6GAL1,
SLC6A2, SLC12A3, SLPI, SNAI2, SMARCA1, SMPD1, SIGLEC1, SNCG, SNRNP70, SOAT1, SORD, SOX1, SOX10, SP1, SP3, SP4, SPN, SPRR2A, SRI, SREBF2, SRY, TRIM21, SST, SSTR1, SSTR3,
STRN, STX1A, SULT2A1, SUV39H1, VAMP2, TAL1, TAFAZZIN, TBXAS1, TBX3, HNF1A, TCF7L2, TCF21, TCP1, TRBV20OR9-2, PRDX2, TEAD4, TEF, TEK, TERC, TERF2, TFAP2A, TFAP2C, TFDP1, TGFB3, TGFBI,
TGFBR2, TGFBR3, THBD, THBS2, THM, THOP1, TJP1, TLN1, TLR3, TM7SF2, TOP1, TOP3A, TPH1, TPM2, HSP90B1, TRAF6, TRG-GCC2-6, TRIO, TRPM2, TTK, TYRO3, UPK1B, UCN, SLC35A2, UMOD,
UCK2, UMPS, UTY, VCL, VEGFB, VGF, VIP, WNT1, WNT6, WNT7A, XBP1, XPO1, XRCC2, YY1, ZKSCAN1, ZNF154, ZNF189, ZNF217, SLC30A1, LAPTM5, CCDC6, RASSF7, MIA, AXIN1, AXIN2,
MAD1L1, ULK1, CUL4B, CUL3, GEMIN2, MMP23B, RGS20, RUVBL1, UNC5C, NCOA1, SOCS1, TNKS, EIF3B, EIF3D, SRSF9, B4GALT3, MBTPS1, GPAA1, ADAM15, CD164, TNFRSF14, RAB11A, DLK1, TNFRSF10C, TNFRSF10B,
TRIM24, IQGAP1, NRP1, CFLAR, PROM1, ALKBH1, KAT2B, NR1I2, APLN, IER3, SPHK1, SQSTM1, CCNA1, BCL10, MBD4, USP13, MAP3K14, CLIC3, RNF8, SPAG9, SART1, CCNB2, ATG12, EXO1, EBAG9,
TMSB10, SCAF11, OSMR, BUB3, DEDD, MTA2, LRAT, DLG5, PTTG1, MAPKAPK2, SOCS6, NHERF2, SLIT2, PPIG, KL, SELENOF, LPXN, NTN1, ATG5, ADAMTS1, TBPL1, NPEPPS, EEF1E1, BAG3, TP53I3,
MACROH2A1, BCAR1, WTAP, RAB36, RGS6, ISG15, FEZ1, MDC1, PHF14, KDM4A, GREB1, SART3, ZSCAN12, KMT2B, BCLAF1, PIEZO1, KEAP1, MELK, TLK1, NUAK1, PAN2, MFN2, HS3ST3B1, MVP, HNRNPDL,
DMTF1, PDCD6, CHAF1A, ABCB6, EDIL3, ARPC4, SGK2, PDIA6, LPAR6, DHRS9, RBM5, DDX39A, CDK2AP2, STAG1, NET1, CWC27, DLEU1, AKR1A1, PEMT, MYCNOS, RAPGEF3, GPNMB, MERTK, HOXB13, ENOX2,
SEMA4D, FBLN5, CIB2, NEBL, AGR2, HTATIP2, SLC34A2, SLCO1B1, CDC42EP3, P3H4, PDLIM5, MYL12A, TXNIP, PDPN, IGF2BP1, EBP, KDM5B, PLK2, WASF3, FRS2, PGRMC1, NMU, GADD45G, EHMT2, SMPDL3A,
MLLT11, STIP1, RAB40B, KCNQ1OT1, SLC38A3, SDS, IL24, VAX1, UPK1A, NUDT21, SOX30, UBE2C, RAPGEF4, TPPP, ESM1, WDR5, RPP14, KIF3A, KAT7, PTP4A3, NUDT6, PSIP1, PKP3, PTENP1, ANXA10,
POLI, DDX20, PDCD10, PADI2, MAN1B1, SLCO2B1, VASH1, CILK1, SIRT2, SCAP, SNW1, DKK1, TPX2, KDM2A, PEG10, HIC2, CLASP2, KDM6B, STAB1, PLEKHM2, PRRC2C, USP22, ABCB10, CBX5, BRD4,
SEC11A, NNT, DAPK2, NUP62, SLC7A11, RAB38, IL17RA, IFIT5, CFAP45, CIZ1, BAMBI, TTLL1, KLK5, ARMC8, BRMS1, PART1, MTHFD1L, CHD5, KLK13, WSB1, PRPF31, NOC2L, DGCR5, GNL3, NUPR1,
TBL2, USP21, MLH3, NOX1, FOXP1, AFF4, AGO2, NAAA, GLS2, IL17B, PDCD4, BMP10, SGSM3, SLCO1B3, LAMTOR2, ASAP1-IT1, UBE2T, DROSHA, TBK1, RACGAP1, BLNK, RMC1, LINC00312, NRBP1, STRN3,
PSAT1, SLC39A2, OBP2A, TLX3, DUOX2, IL20, GEMIN4, PI15, NDUFA13, ING4, DCTN4, HSPA14, IPO11, PLCE1, GOLM1, TLR7, MEX3C, ZBTB7A, WNT16, TRPV2, DCDC2, ISYNA1, GTSE1, VTA1, SIRT7,
SIRT6, RAB14, IL23A, METTL13, RTRAF, SF3B6, INPP5K, RIPK4, SOX18, DGCR8, DLL4, UGT1A7, UGT1A6, UGT1A9, CCNJ, SLC35F2, LY6K, CDKAL1, PINX1, TESC, MARCHF1, FEZF2, ATG2B, RALGPS2, PBRM1,
P3H2, NAT10, ZNF654, TMEM40, LARP6, LAPTM4B, HJURP, IL17RB, FERMT1, NPLOC4, ECHDC1, HDAC8, GABRQ, MYNN, CCL28, GPR137, TCIM, AGPAT4, KIF15, CHPT1, RLFP1, AKR1B10, PNPLA2, RAB25, PAK5,
SLURP1, RALGAPA2, ADGRG6, DANCR, AICDA, ARID1B, INTS2, MTUS1, PCDH10, ZBTB2, KLHL1, RDH14, ANKRD36B, CCAR2, TLNRD1, HPSE2, BCAN, PIEZO2, DMRTA1, LHPP, XYLT2, ERAP2, PDLIM2, COP1, CSMD1,
SMYD3, MTARC1, DDX31, IL25, CDCP1, MRPL41, SLC26A6, CDK15, GATM, GGCT, CENPM, PLEKHF1, CENPO, MCPH1, VTCN1, CENPU, LIN28A, CAMKMT, ZDHHC11, SETD6, NANOG, DHDDS, LINC00574, SPHKAP, TET1,
PPP1R2C, ITIH5, TMX1, PDRG1, NECTIN4, MAP1LC3B, NUAK2, TLR10, SH3BGRL3, SOX7, BCL2L12, SESN2, ITCH, ANGPTL6, HSDL2, ING5, NKX6-2, ACSS1, SNORD35B, ZGPAT, NTNG2, KDM2B, IL17RC, MIR503HG, HAVCR2,
RSPO3, SNHG12, SNORD14B, SNORD14C, SNORD14D, SNORD14E, SLC45A3, SCIN, WNT3A, UNC5A, MED30, CCDC34, TMEM129, HTRA3, FOXQ1, CYTOR, IL17F, ESCO1, SLC26A8, ANIB1, SLC16A10, ALKBH2, FOXR2, ROMO1, LINC00355,
PRIMA1, SLC38A6, NRG4, LINC00526, LYPD4, NLRP4, IL23R, TTL, CDCA2, LINGO2, TMPRSS6, RASSF6, BICDL3P, APOBEC3A, APLF, SLC39A11, RWDD4, RTKN2, ALKBH3, RSPH9, LINC00612, ZBTB38, CASC2, TINCR, STK32C,
ANKRD52, PRECSIT, WDR62, LINC00319, HCG22, HOXA-AS2, TUSC1, LIN9, ZAR1, IFNE, IL31, SNHG5, LIN28B, GSEC, LINC00511, TEX19, MBNL1-AS1, CASC15, LINC01194, MIRLET7E, MIRLET7I, MIR106A, MIR10A, MIR122, MIR125A,
MIR127, MIR134, MIR142, MIR187, MIR188, MIR199B, MIR20A, MIR206, MIR212, MIR217, MIR22, MIR23A, MIR24-1, MIR27A, MIR296, MIR30A, MIR30B, MIR30D, MIR30E, MIR34C, MIR7-1, MIR7-2, MIR7-3, MIR99B, MIR17HG,
HCG18, MIR148B, MIR302B, MIR325, MIR328, MIR338, MIR345, MIR374A, MIR196B, MIR375, MIR377, MIR379, MIR381, MIR423, DUXAP10, LURAP1, MIR31HG, MIR448, MIR449A, MIR20B, MIR433, MIR452, MIR485, MIR489, MIR491,
MIR202, MIR493, MIR495, MIR496, MIR525, MIR517A, MIR519D, MIR506, MIR486-1, MIR455, SNHG6, KRT126P, CRNDE, GAGE2B, MNX1-AS1, NORAD, LINC00273, LGALS7B, FUT2BP, NME1-NME2, SNHG20, MIR539, MIR487B, MIR542, MIR558,
MIR574, MIR605, MIR612, MIR613, MIR615, MIR616, MIR621, MIR636, MIR639, MIR652, MIR653, CASC8, MUC5B, LINC00460, HULC, OIP5-AS1, NBAT1, GAGE2A, MIR758, MIR454, CDKN2B-AS1, MIR300, VTRNA2-1, MIR374B, MIR934,
MIR940, SLCO4A1-AS1, IQANK1, VIM2P, SYCE1L, MIR1224, TRAP, DIP, MIR1184-1, MIR1265, MIR1298, MIR1231, MIR1270, MIR1244-1, ZEB2-AS1, ALL1, MIR4288, MIR2909, MIR3619, MIR3658, MIR3622A, MIR3666, LINC01672, LUCAT1, GAS6-DT,
SACS-AS1, MIR497HG, LINC01605, ARPC4-TTLL3, PMF1-BGLAP, MIR4695, MIR4500, MIR4735, MIR4492, MIR4511, NNT-AS1, LINC00536, OXCT1-AS1, ARAP1-AS1, LINC-ROR, PANDAR, SCHLAP1, CCAT2, PCBP2-OT1, ELF3-AS1, TP53COR1, SNHG14, G2E3-AS1, LINC01638, CCEPR,
MDC1-AS1, LOC107987479, H3P8, H3P42
